Gene set: pex5
Organism: Homo sapiens
Source: Harmonizome dataset GeneRIF Biological Term Annotations
Set type: biological term
Association: gene-biological term associations from literature-supported statements describing functions of genes
Measurement: association by literature curation
peroxisomal biogenesis factor 5. The product of this gene binds to the C-terminal PTS1-type tripeptide peroxisomal targeting signal (SKL-type) and plays an essential role in peroxisomal protein import. Peroxins (PEXs) are proteins that are essential for the assembly of functional peroxisomes. The peroxisome biogenesis disorders (PBDs) are a group of genetically heterogeneous autosomal recessive, lethal diseases characterized by multiple defects in peroxisome function. The peroxisomal biogenesis disorders are a heterogeneous group with at least 14 complementation groups and with more than 1 phenotype being observed in cases falling into particular complementation groups. Although the clinical features of PBD patients vary, cells from all PBD patients exhibit a defect in the import of one or more classes of peroxisomal matrix proteins into the organelle. Defects in this gene are a cause of neonatal adrenoleukodystrophy (NALD), a cause of Zellweger syndrome (ZWS) as well as may be a cause of infantile Refsum disease (IRD). Alternatively spliced transcript variants encoding different isoforms have been identified. [provided by RefSeq, Oct 2008] (NCBI Entrez Gene Database, 5830)

Genes (7):
PEX14 PEX19 SCP2 PEX12 PEX7 CAT PEX5
